Organism: Homo sapiens
Source: Harmonizome dataset COMPARTMENTS Text-mining Protein Localization Evidence Scores
Set type: cellular component
Association: protein-cellular component associations from automated text-mining of biomedical literature
Measurement: association by text-mining

Genes (359):
TRIM21 RPA2 STN1 RPA1 RFC1 RFC4 RFC5 RFC3 RAD51 RFC2 PCNA XPA RAD52 CD4 CHEK1 ATM ATR FEN1 ATRIP DNA2 WRN ZNF35 RPA3 LIG1 TIPIN
PRIM1 CDC45 ERVW-1 EXO1 TOP1 PRKDC TP53 RO60 SSB SMARCAL1 RECQL SNRNP70 PURB CCR5 CLSPN RPA4 HLA-DRB1 MCM7 MCM2 WDHD1 SPSB3 ERCC5 MCM10 MRE11 DMWD
SSBP1 ERCC4 RAD9A PLAT H2AX NABP2 CDH4 IL24 ERCC1 RAD17 RMI1 BRCA2 TOPBP1 MRC1 XPC TERT TIMELESS RECQL4 TENT4A BLM CASK HSPA4 SP100 HSPG2 LIG3
MLH1 UPRT UNG MCAT TICAM2 BCKDHB RAD50 CD79A ATAD5 KRAS REV1 BRIP1 CDK2 RAD23B RFWD3 MSH2 RAD18 ACKR1 POT1 KLK3 POLD1 GTF2H4 AICDA POLL GLB1
LIG4 POLH PLOD1 SERTAD3 HELB TOP3A SLC5A5 CD46 DNPH1 XRCC6 BRCA1 SSBP3 RBPMS2 GP2 RMI2 PPAN EN1 RNF4 CTC1 DBF4 HUS1 SLC71A1 PSCA HNRNPA1 SPSB4
RNASEH1 APOBEC3G PRPH DNAH8 ADH6 ATPAF1 ARPP21 CLPX MCM8 POLB HLTF CD40LG TMEM11 RPAIN MCMBP DEFB127 NPTN HLA-DPB1 FANCD2 ZNF830 CD34 CD58 CDC6 CXADR PIF1
HLA-DQA1 DLX5 EN2 DCUN1D1 OAS3 ZC3HAV1 GPR62 JPT1 CAV2 RETREG1 CYB5R3 NECTIN1 NABP1 CREB5 IL2 GP5 TWNK HLA-DQB1 SPO11 GPR75 REV3L CCNG1 RPAP1 PLG SLX4
HRAS MMS22L CDKN2A KCTD5 MDC1 CDC7 CDA FAM120C TYR MCRIP2 HOXA13 FOS SRC QPCT HSPBP1 MSH4 CSF2 ISG15 CENPV OR13H1 FOLH1 SPAG11A KLHL7 MDM2 NOG
OR10R2 XPR1 ADA2 UBA7 NECTIN4 TONSL CENPB SPAG11B APOBEC3C NEIL1 RECQL5 CDK1 SPATA22 MLH3 CRLF1 POLI CARTPT TNF CHST14 GDE1 FLT3LG ANXA2 IGHV3-30 LRIG2 MMP11
GPANK1 POLD3 SUB1 MGME1 TRH TNFSF10 NUCLEOLIN PARP1 PDGFB APPBP2 RRH BCAS2 DHFR SGK2 HFM1 SHKBP1 RNASEH2B GPR132 BMP4 DFFB CD209 LDB1 HELQ PSEN2 TSPO
CDKN1A TTK LACTB ZNF77 USP1 JMJD6 MEX3D TCTA JUND GINS4 A2M SHPRH PALB2 LRIG3 ALPG ALPL ALPP IL17C MRGPRD SSBP2 PPP1R15A PRKN FUBP3 SERTAD1 AK7
IFNA1 KMT5A DTYMK MDK HLA-B HNRNPDL ICAM1 NRAS DDB1 ERCC2 RTEL1 APEX2 YBX1 MUS81 TERF1 TXN BTNL2 HBE1 HNRNPC NANS UIMC1 POLM POLG2 H2AB1 APOBEC3F
MX2 H2AB2 NEIL2 DDX19B KLHL12 PRTN3 ESCO1 TYMS IFI16 PLRG1 ALX4 ZNF24 CCR3 HLA-C WNT9A MIR93 DBT NTPCR CALR IL10 SIRT6 POLN GCOM1 NBN HAUS3
PSMD14 NLRP5 FST SRSF1 CDK7 RLIM WDR11 PPP4R2 GALK1 TRIM24 HNRNPUL1 RPL23 ATAD3C SYCP1 LCT MSH3 RPAP3 C4A MSH6 SSNA1 ADAT2 SENP6 DSCC1 PPP1R10 PASK
RNF8 RAD51D RPL39 RBBP8 STK39 PML TPH1 TINF2 CSN2

Gene list: replisome
A multi-component enzymatic machine at the replication fork which mediates DNA replication. Includes DNA primase, one or more DNA polymerases, DNA helicases, and other proteins. (Gene Ontology, GO_0030894)
